# response to ionizing radiation

Organism: Xenopus tropicalis
Source: Gene Ontology annotations
Aspect: biological process
Evidence codes: IBA biological aspect of ancestor; IEA electronic annotation; ISS sequence or structural similarity

Any process that results in a change in state or activity of a cell or an organism (in terms of movement, secretion, enzyme production, gene expression, etc.) as a result of a ionizing radiation stimulus. Ionizing radiation is radiation with sufficient energy to remove electrons from atoms and may arise from spontaneous decay of unstable isotopes, resulting in alpha and beta particles and gamma rays. Ionizing radiation also includes X-rays.

Genes annotated directly (4):
- mta1 (metastasis associated 1): involved in, IBA
- nabp2 (nucleic acid binding protein 2): acts upstream of or within, ISS | involved in, IBA
- rnf168 (ring finger protein 168, E3 ubiquitin protein ligase): acts upstream of or within, ISS; IEA
- atm (ATM serine/threonine kinase): acts upstream of or within, IEA | involved in, IBA

Genes annotated directly: acts upstream of or within, ISS (5):
brcc3, abraxas1, babam1, uimc1, babam2

Genes annotated directly: acts upstream of or within, IEA (4):
inip, ticrr, rnf8, xrcc6

Further genes annotated to more specific terms (4):
- rad9a (RAD9 checkpoint clamp component A)
- rad9b (RAD9 checkpoint clamp component B)
- rhno1 (RAD9-HUS1-RAD1 interacting nuclear orphan 1)
- xrcc4 (X-ray repair complementing defective repair in Chinese hamster cells 4)

Identifier: GO:0010212
Synonyms: response to ionising radiation; response to ionizing radiation stimulus
Parent terms: is a response to radiation
Child terms with annotated genes: response to X-ray (1); cellular response to ionizing radiation (3)
